combined oxidative phosphorylation deficiency 11
Rattus norvegicus, Rat Genome Database disease ontology annotations

A combined oxidative phosphorylation deficiency characterized by neonatal hypotonia, lactic acidosis, death in infancy and in some cases respiratory insufficiency, foot deformities, or seizures that has material basis in homozygous or compound heterozygous mutation in the RMND1 gene on chromosome 6q25.1.

Identifier: DOID:0111481
Synonyms: combined oxidative phosphorylation defect type 11; COXPD11; infantile encephaloneuromyopathy, due to mitochondrial translation defect
Parent terms: is a autosomal recessive disease; is a combined oxidative phosphorylation deficiency
Evidence codes: ISO sequence orthology

Genes annotated directly (1):
- Rmnd1 (required for meiotic nuclear division 1 homolog): ISO from OMIM; ISO from ClinVar PMID:17576681
